GO term: positive regulation of peptidyl-lysine acetylation
Species: Macaca mulatta
Database: Gene Ontology annotations
Description: Any process that activates or increases the frequency, rate or extent of peptidyl-lysine acetylation.
Identifier: GO:2000758
Parent terms: is a positive regulation of protein acetylation; is a regulation of peptidyl-lysine acetylation
Regulates: positively regulates peptidyl-lysine acetylation
Aspect: biological process
Evidence codes: IBA biological aspect of ancestor

Genes annotated directly (1):
- DIP2A (disco interacting protein 2 homolog A): involved in, IBA
